GO term: regulation of angiotensin metabolic process
Species: Homo sapiens
Database: Gene Ontology annotations
Description: Any process that modulates the frequency, rate or extent of the chemical reactions and pathways involving angiotensin.
Identifier: GO:0060177
Synonyms: regulation of angiotensin metabolism
Parent terms: is a regulation of protein metabolic process
Aspect: biological process
Evidence codes: IDA direct assay

Genes annotated directly (1):
- ACE (angiotensin I converting enzyme): involved in, IDA PMID:1851160
